# Partial duplication of the proximal phalanx of the 3rd finger

Organism: Homo sapiens
Source: Human Phenotype Ontology gene annotations

Partial duplication of the third proximal phalanx of hand, seen on x-rays as a broad and/or bifid phalanx.

Genes with this phenotype in their diseases (1):
- CHSY1 (chondroitin sulfate synthase 1): Temtamy preaxial brachydactyly syndrome (ORPHA:363417, frequent)

Identifier: HP:0009970
Synonyms: Partial duplication of the proximal bone of the middle finger
Parent terms: is a Partial duplication of the phalanges of the 3rd finger; is a Duplication of the proximal phalanx of the 3rd finger; is a Partial duplication of the proximal phalanges of the hand
